Organism: Rattus norvegicus
Source: Gene Ontology annotations
Aspect: biological process
Evidence codes: IBA biological aspect of ancestor; IEA electronic annotation; IEP expression pattern; ISO sequence orthology

Genes annotated directly (18):
- Alad (aminolevulinate dehydratase): involved in, IEP PMID:15721883
- Apob (apolipoprotein B): involved in, IEP PMID:16581047
- Arg1 (arginase 1): acts upstream of or within, ISO | involved in, IEP PMID:14624471; IEA
- Arg2 (arginase 2): involved in, IEP PMID:14624471
- Gip (gastric inhibitory polypeptide): involved in, IEP PMID:11950233
- Gpx1 (glutathione peroxidase 1): involved in, IEP PMID:19234057; IEP PMID:23271678; IEP PMID:24176350; IBA; 2 more
- Gpx2 (glutathione peroxidase 2): involved in, IEP PMID:23271678; IEA
- Gstt1 (glutathione S-transferase theta 1): involved in, IEP PMID:9331086
- Maob (monoamine oxidase B): involved in, IEP PMID:18304392
- Rplp0 (ribosomal protein lateral stalk subunit P0): involved in, IEP PMID:18357617
- Rxra (retinoid X receptor alpha): involved in, IEP PMID:15318950
- Selenop (selenoprotein P): involved in, IEP PMID:19234057
- Selenow (selenoprotein W): involved in, IEP PMID:19234057
- Sod2 (superoxide dismutase 2): involved in, IEP PMID:17804075
- Txn1 (thioredoxin 1): involved in, IEP PMID:15792362
- Txnrd1 (thioredoxin reductase 1): involved in, IEP PMID:15792362
- Txnrd2 (thioredoxin reductase 2): involved in, IEP PMID:15792362
- Vim (vimentin): involved in, IEP PMID:22002783

Genes annotated directly: acts upstream of or within, ISO (5):
- Hpgds (hematopoietic prostaglandin D synthase)
- Selenom (selenoprotein M)
- Il4 (interleukin 4)
- Ptgs2 (prostaglandin-endoperoxide synthase 2)
- Il13 (interleukin 13)

GO term: response to selenium ion
Any process that results in a change in state or activity of a cell or an organism (in terms of movement, secretion, enzyme production, gene expression, etc.) as a result of a stimulus from selenium ion.
Identifier: GO:0010269
Parent terms: is a response to chemical
